Organism: Macaca mulatta
Source: Gene Ontology annotations
Aspect: molecular function
Evidence codes: IEA electronic annotation

Genes annotated directly: enables, IEA (6):
ATRX, CHAF1A, LBR, NIPBL, SP100, TRIM28

GO term: chromo shadow domain binding
Binding to a chromo shadow domain, a protein domain that is distantly related, and found in association with, the chromo domain.
Identifier: GO:0070087
Synonyms: chromoshadow domain binding
Parent terms: is a protein domain specific binding
